# (R)-carnitine transmembrane transport

Organism: Gallus gallus
Source: Gene Ontology annotations
Aspect: biological process
Evidence codes: IBA biological aspect of ancestor; IEA electronic annotation

The process in which (R)-carnitine is transported across a membrane.

Genes annotated directly (2):
- SLC22A5 (solute carrier family 22 member 5): involved in, IEA
- SLC6A14 (solute carrier family 6 member 14): involved in, IBA

Identifier: GO:1902270
Parent terms: is a (R)-carnitine transport; is a carnitine transmembrane transport
